ZNF626 (zinc finger protein 626)
Homo sapiens, ChEA3 tissue library, lung

Content: genes co-expressed with the factor in samples of this tissue

Co-expressed genes (300):
ZNF726, STAG3L3, ZNF681, ZNF843, DLEU1, ZNF677, ZNF37A, TAF1L, ZNF345, ETFBKMT, DFFA, TIGD1, ZNF568, SFXN2, ZNF43, SLC22A20P, RP11-386I23.1, ZNF829, ZNF529, POLN, GHR, CA5B, ZNF493, CATSPERB, ZNF233,
MCF2L2, ZNF788P, DUSP19, CTD-3105H18.18, ZNF506, CTD-2245F17.3, ZNF620, PPP5D1P, ZNF528, LRRC74B, INPP5B, SNX19P1, ZNF773, LRRC37A9P, CYP27C1, ZNF813, RP11-698E18.1, ZNF714, SLC2A14, ZNF826P, SLC17A2, FAM221A, PUS7L, OR4C4P, ABHD18,
TUBB8P5, ZNF793, TRPV3, LIX1, CTD-2554C21.2, TPTE2P2, VSX2, ZNF429, HMGB4, OR7D2, FBXL20, RP11-119H12.1, OR2H4P, RPS20P22, ALG10B, KRT26, RGPD3, ESCO1, ZNF347, MTAP, CRYZL1, KIAA2012, FRRS1L, RP11-281O15.2, GFOD2,
RBMY1A3P, OR8H3, ZNF321P, RGPD4, RP1-92C4.1, RASGRP3, FAM90A23, OR5AC2, RP11-561N12.8, METTL8, RP11-290L7.5, BPHL, RP11-144M17.1, TBC1D32, OR5D3, TRIM73, ZNF665, RP11-74D3.2, CTC-436K13.4, OR8B12, PIEZO1P2, CTD-2516K3.3, CCNJP1, RP11-136I13.2, SFPQP1,
ZNF736, RP11-294C11.10, PGCKA1, TBPL2, METTL6, OR10Q2P, SIGLEC11, SERPINA13P, RFPL4AP7, POLR3KP1, PMCHL1, OR5D18, ASPA, CDRT15P10, RAF1P1, RP11-332E19.1, KRTAP10-11, RPL37P21, PCMTD1P1, RPL30P9, ZNF562, ZNF431, ZNF844, RP3-508D13.1, SSX9P,
ZFP42, OR5AN1, RP11-467J12.3, RP11-583F2.1, RP11-684B20.1, NDUFB2P1, CDY3P, RP11-485B17.10, RP11-346K17.3, USP9YP35, BRK1P2, OR6Y1, RP11-528A4.3, OR4A44P, RPS28P1, CRYGGP, KRTAP19-11P, RP13-577H12.3, RP11-226E21.4, RP11-266L9.1, CIAO2AP1, OR8S21P, RP11-707M1.7, KRTAP19-8, SLC35D4,
MTND4P3, MTCO1P43, GOT1L1, RP11-15D14.1, AC093826.1, RP11-511B23.4, SLC24A2, TBC1D3P4, CTD-2183H9.7, RP11-321E2.7, AC083760.1, RPS6KA5, RP11-231I13.2, SPATA6L, MTATP6P14, RP3-378P9.2, RIMS2, RANP7, AC009237.5, ZNF736P8Y, RP1-95L4.2, AK9, RP11-421N10.1, HMGB1P30, AC132479.4,
TAAR4P, DBT, RP11-218E15.1, RP11-323C15.1, DPRXP7, RP5-1033K19.2, DEFB121, H1-8, PABPC1P6, RP11-58H15.3, CEACAMP4, RP11-285A15.1, CCNG2P1, RP11-504E21.1, FAM90A16, CASP1P1, ZNF556, RP3-425C14.7, NIPA2P5, TCEA1P1, RP1-180M12.1, RP11-231P20.2, UBE2WP1, MYF6, DPPA5P2,
RP11-9J18.1, TGIF2LY, KLC3, PRAMEF11, PRR32, RP5-1108M17.5, ZNF441, CTC-451A6.5, LYRM7, MTND2P7, TOMM22P5, OR5J2, SLC30A4, ZNF708, ZNF383, NIBAN3, ZNF439, AC062016.1, OR1F12P, RP4-800G7.3, CTC-523E23.10, ZNF555, RP11-46D6.4, ZNF675, UTS2,
RP11-104C4.2, COPS8P3, SLC12A3, OR10A5, SNX29P2, PGAM1P1, ZNF674, OR51F1, KRTAP4-3, RP11-113D19.9, CTC-320C6.1, SMG1P7, IMMP1LP1, OR4A21P, ZNF585A, OR13C6P, RPL30P3, KCNG4, RP11-386B1.1, NIM1K, AC006026.1, RP11-347H15.1, RPS17P15, IFNA21, AC008264.4,
OR7E33P, USP9YP13, OR13I1P, ABRAXAS1, AC011515.2, USP9YP14, ZNF880, INO80C, TMEM167AP1, GALR1, RP1L1, USP17L13, RP11-592H6.3, OR8F1P, ZNF765, CDC42P5, CBR4, LINC00933, ADIPOR1P1, OR4F17, GABRG3, OR7E145P, KRTAP10-10, ZNF28, MED15P5,
PRELID3BP6, TRIM53CP, TNFSF4, OR7C1, RP11-114H24.2, BEND3P2, NACAP5, HNRNPA3P13, HDAC1P1, RBMY2TP, ZNF542P, ODF2L, OPRM1, SLC14A2, AL645728.1, TP53AIP1, OR7E106P, RP11-747I9.1, AC093166.2, THUMPD1, ZNF124, RP11-484L7.2, SPTLC3, PRR19, RP11-301G19.2
